# alopecia universalis

Organism: Danio rerio
Source: Alliance of Genome Resources disease annotations
Evidence codes: IEA electronic annotation

An alopecia characterized by the complete loss of hair on the scalp and body.

Associated genes (1):
- il4 (interleukin 4): marker via orthology, IEA based on IL4 (Hsa)

Identifier: DOID:0050634
Synonyms: alopecia universalis congenita; ALUNC; generalized atrichia
Parent terms: is a autosomal recessive disease; is a alopecia
